Gene set: regulation of mitotic nuclear division
Species: Homo sapiens
Database: Harmonizome dataset GO Biological Process Annotations 2025
Link: http://amigo.geneontology.org/amigo/term/GO:0007088
Set type: biological process
Association: gene-biological process associations from curated gene annotations
Measurement: association by literature curation

Genes (59):
- KIF20B (kinesin family member 20B)
- AURKAIP1 (aurora kinase A interacting protein 1)
- PDGFRB (platelet derived growth factor receptor beta)
- AURKA (aurora kinase A)
- INSR (insulin receptor)
- DUSP12 (dual specificity phosphatase 12)
- PDXP (pyridoxal phosphatase)
- INS (insulin)
- CCNB1 (cyclin B1)
- NUSAP1 (nucleolar and spindle associated protein 1)
- PRP4K (pre-mRNA processing factor kinase PRP4K)
- IL1B (interleukin 1 beta)
- CHEK1 (checkpoint kinase 1)
- NME6 (NME/NM23 nucleoside diphosphate kinase 6)
- PKMYT1 (protein kinase, membrane associated tyrosine/threonine 1)
- IL1A (interleukin 1 alpha)
- DRD3 (dopamine receptor D3)
- EREG (epiregulin)
- PDZD2 (PDZ domain containing 2)
- OBSL1 (obscurin like cytoskeletal adaptor 1)
- PHIP (PHIP subunit of CUL4-Ring ligase complex)
- CUL9 (cullin 9)
- BMP4 (bone morphogenetic protein 4)
- TOM1L1 (target of myb1 like 1 membrane trafficking protein)
- CDC25C (cell division cycle 25C)
- CDCA2 (cell division cycle associated 2)
- LCMT1 (leucine carboxyl methyltransferase 1)
- LRP5 (LDL receptor related protein 5)
- NUP62 (nucleoporin 62)
- BORA (BORA aurora kinase A activator)
- CAV2 (caveolin 2)
- EDN3 (endothelin 3)
- NEK2 (NIMA related kinase 2)
- FBXO5 (F-box protein 5)
- CUL7 (cullin 7)
- TOM1L2 (target of myb1 like 2 membrane trafficking protein)
- EGF (epidermal growth factor)
- IGF1 (insulin like growth factor 1)
- CD28 (CD28 molecule)
- CDK5RAP2 (CDK5 regulatory subunit associated protein 2)
- KNL1 (kinetochore scaffold 1)
- CCDC8 (coiled-coil domain containing 8 subunit of 3M complex)
- DMRT1 (doublesex and mab-3 related transcription factor 1)
- TGFA (transforming growth factor alpha)
- RGCC (regulator of cell cycle)
- L3MBTL1 (L3MBTL histone methyl-lysine binding protein 1)
- MKI67 (marker of proliferation Ki-67)
- IGF2 (insulin like growth factor 2)
- PRMT5 (protein arginine methyltransferase 5)
- DAPK3 (death associated protein kinase 3)
- ANAPC15 (anaphase promoting complex subunit 15)
- EPGN (epithelial mitogen)
- RCC1 (regulator of chromosome condensation 1)
- EDN1 (endothelin 1)
- FBXO43 (F-box protein 43)
- BTC (betacellulin)
- USP44 (ubiquitin specific peptidase 44)
- BMP7 (bone morphogenetic protein 7)
- PDGFB (platelet derived growth factor subunit B)
